Organism: Canis lupus familiaris
Source: Gene Ontology annotations
Aspect: molecular function
Evidence codes: IBA biological aspect of ancestor; IEA electronic annotation

Genes annotated directly (3):
- BBS1 (Bardet-Biedl syndrome 1): enables, IBA; IEA
- PTCH1 (patched 1): enables, IEA
- PTCH2 (patched 2): enables, IBA; IEA

GO term: smoothened binding
Binding to a smoothened (smo) protein, which interacts with patched to transmit hedgehog signals.
Identifier: GO:0005119
Synonyms: smo binding
Parent terms: is a G protein-coupled receptor binding
